Gene list: body composition
Species: Homo sapiens
Database: Harmonizome dataset GAD Gene-Disease Associations
Set type: disease
Association: gene-disease associations curated from genetic association studies
Measurement: genetic association by data aggregation from genome-wide association and other genetic association studies

Genes (37):
- ADGRB3 (adhesion G protein-coupled receptor B3)
- ALOX12B (arachidonate 12-lipoxygenase, 12R type)
- ARVCF (ARVCF delta catenin family member)
- CDH12 (cadherin 12)
- CDSN (corneodesmosin)
- CMTM8 (CKLF like MARVEL transmembrane domain containing 8)
- DGKH (diacylglycerol kinase eta)
- FHIT (fragile histidine triad diadenosine triphosphatase)
- FOXN3 (forkhead box N3)
- GALNT18 (polypeptide N-acetylgalactosaminyltransferase 18)
- GLIS1 (GLIS family zinc finger 1)
- HSD11B1 (hydroxysteroid 11-beta dehydrogenase 1)
- KCTD10 (potassium channel tetramerization domain containing 10)
- KDM4C (lysine demethylase 4C)
- LDB2 (LIM domain binding 2)
- LYST (lysosomal trafficking regulator)
- MCTP1 (multiple C2 and transmembrane domain containing 1)
- MCTP2 (multiple C2 and transmembrane domain containing 2)
- MYH15 (myosin heavy chain 15)
- MYRIP (myosin VIIA and Rab interacting protein)
- NPAS3 (neuronal PAS domain protein 3)
- PDE11A (phosphodiesterase 11A)
- PDE4D (phosphodiesterase 4D)
- PLB1 (phospholipase B1)
- PSORS1C1 (psoriasis susceptibility 1 candidate 1)
- PTN (pleiotrophin)
- RARB (retinoic acid receptor beta)
- SBF2 (SET binding factor 2)
- SDCCAG8 (SHH signaling and ciliogenesis regulator SDCCAG8)
- SRI (sorcin)
- ST8SIA1 (ST8 alpha-N-acetyl-neuraminide alpha-2,8-sialyltransferase 1)
- SYCP1 (synaptonemal complex protein 1)
- TM4SF4 (transmembrane 4 L six family member 4)
- TRPC7 (transient receptor potential cation channel subfamily C member 7)
- TSPAN2 (tetraspanin 2)
- ZFHX2 (zinc finger homeobox 2)
- ZNF415 (zinc finger protein 415)
